Structure: ABalppaaa
Species: Caenorhabditis elegans
Database: WormBase anatomy annotations
Description: embryonic cell
Identifier: WBbt:0006129
Parent terms: is a embryonic cell

Genes expressed here (6):
- nhr-2 (Nuclear hormone receptor family member nhr-2): uncertain, WBPaper00002779
- hlh-2 (Helix-loop-helix protein hlh-2): WBPaper00002826
- hcp-3 (Histone H3-like centromeric protein hcp-3): uncertain, WBPaper00005281
- elt-6 (Transcription factor elt-6): WBPaper00040986; WBPaper00004833
- egl-18 (Putative transcription factor egl-18): WBPaper00004833
- pes-1 (Forkhead box protein pes-1): WBPaper00001926

Genes expressed here: WBPaper00040986 (17):
C25D7.10, cdc-5L, ceh-21, ceh-41, ceh-43, cnd-1, die-1, dpy-31, dsl-1, egl-27, lin-26, moe-3, myrf-2, R144.3, saeg-2, swsn-7, zip-8
